Organism: Homo sapiens
Source: Probes & Drugs

Targets (13):
- CA9 (carbonic anhydrase 9): biochemical pActivity 5.39
- CA1 (carbonic anhydrase 1): biochemical pActivity 5.43
- CA3 (carbonic anhydrase 3): biochemical pActivity 5.12
- CA7 (carbonic anhydrase 7): biochemical pActivity 4.52
- CA14 (carbonic anhydrase 14): biochemical pActivity 5.06
- CA12 (carbonic anhydrase 12): biochemical pActivity 5.15
- CA2 (carbonic anhydrase 2): biochemical pActivity 4.3
- CA15: biochemical pActivity 5.02
- CA4 (carbonic anhydrase 4): biochemical pActivity 4.57
- AKR1B1 (aldo-keto reductase family 1 member B): biochemical pActivity 4.96
- CA5A (carbonic anhydrase 5A): biochemical pActivity 5.48
- CA5B (carbonic anhydrase 5B): biochemical pActivity 4.56
- CA13 (carbonic anhydrase 13): biochemical pActivity 7.35

Compound: PD183143
